Organism: Homo sapiens
Source: Harmonizome dataset HPO Gene-Disease Associations
Set type: phenotype
Association: gene-phenotype associations by mapping disease genes to disease phenotypes
Measurement: association by data aggregation

Genes (136):
CEP290 B9D1 PKHD1 ABCA12 FGFR3 SULF1 CEP152 RBBP8 ATP7A NFIX RNASEH2A EDAR ASXL1 SHANK3 POLD1 ASPH ERCC2 SCARF2 PRDM16 RPS19 SKIC3 PDE4D SOST SOX11 RPS7
TRAF6 PIGL TMEM67 TWIST2 B9D2 NBN WRN PTF1A FBXL4 WDPCP PAX3 C12orf57 SMARCB1 MEIS2 ERF RPS17 EBP ZMPSTE24 TCTN3 EDA2R TWIST1 COL11A2 COL2A1 MBTPS2 SMARCA4
RPS10 BUB3 PEX12 EDARADD RMRP SKI RPL15 UBR1 TCTN2 PSAT1 RPGRIP1 FGFR2 CREBBP SATB2 GATA1 TFAP2B DNA2 GHR SNAP29 CHRND CPAP MPST RPGRIP1L RPL11 RPS29
PTPN11 BANF1 RPL5 FAM20C PRKAR1A TMEM216 PYCR1 LMNA VPS13B VIPAS39 NRAS ATRX EFEMP2 HDAC6 ARID1B RPS26 THRB ALX4 RPL35A COL1A1 SLCO5A1 EP300 MKS1 SLC2A10 RUNX2
PCNT GABRD NSD1 RPS24 PEPD ARID1A CHRNA1 BUB1 BUB1B HSPG2 CEP57 EFNB1 TBCE FOXC1 COL1A2 SMARCE1 BMPER EDA CC2D2A EPHX1 ATR ALDH18A1 NFKBIA CHRNG COL3A1
VPS33B RNU4ATAC MAN2B1 KCNAB2 ATRIP LRP4 NHEJ1 RPL26 GLB1 PHGDH TMEM231

Gene list: abnormality of the nasal dorsum
An abnormality of the nasal dorsum, also known as the nasal ridge. (Human Phenotype Ontology, HP_0011119)
Link: http://compbio.charite.de/hpoweb/showterm?id=HP:0011119
